Organism: Danio rerio
Source: Gene Ontology annotations
Aspect: biological process
Evidence codes: IBA biological aspect of ancestor; ISS sequence or structural similarity

Genes annotated directly (2):
- tmem108 (transmembrane protein 108): involved in, IBA
- llph (LLP homolog, long-term synaptic facilitation factor): involved in, ISS; IBA

GO term: dendrite extension
Long distance growth of a single dendrite involved in cellular development.
Identifier: GO:0097484
Parent terms: is a neuron projection extension
